Organism: Schizosaccharomyces pombe
Source: PomBase single-locus phenotype annotations (part 4 of 5)

Genes whose perturbation gives this phenotype, continued:
- shd1: shd1delta (deletion, cell growth assay) PMID:37787768
- she9: she9delta (deletion, cell growth assay) PMID:37787768
- shg1: shg1delta (deletion, cell growth assay) PMID:37787768
- shm1: shm1delta (deletion, cell growth assay) PMID:37787768
- shu1: shu1delta (deletion, cell growth assay) PMID:37787768
- shy1: shy1delta (deletion, cell growth assay) PMID:37787768
- sib3: sib3delta (deletion, cell growth assay) PMID:37787768
- sim3: sim3delta (deletion, cell growth assay) PMID:37787768
- sin1: sin1delta (deletion, cell growth assay) PMID:37787768
- siw14: siw14delta (deletion, cell growth assay) PMID:37787768
- skb1: skb1delta (deletion, cell growth assay) PMID:37787768
- ski2: ski2delta (deletion, cell growth assay) PMID:37787768
- ski7: ski7delta (deletion, cell growth assay) PMID:37787768
- sla1 (La-motif domain-containing protein): sla1delta (deletion, cell growth assay) PMID:37787768
- slc1: slc1delta (deletion, cell growth assay) PMID:37787768
- sle1: sle1delta (deletion, cell growth assay) PMID:37787768
- slf1: slf1delta (deletion, cell growth assay) PMID:37787768
- slm1: slm1delta (deletion, cell growth assay) PMID:37787768
- slr1 (RNA-binding protein): slr1delta (deletion, cell growth assay) PMID:37787768
- slx1 (structure-specific endonuclease catalytic subunit Slx1): slx1delta (deletion, cell growth assay) PMID:37787768
- slx9: slx9delta (deletion, cell growth assay) PMID:37787768
- smd3: smd3delta (deletion, cell growth assay) PMID:37787768
- snd301: snd301delta (deletion, cell growth assay) PMID:37787768
- snf30: snf30delta (deletion, cell growth assay) PMID:37787768
- snf5: snf5delta (deletion, cell growth assay) PMID:37787768
- snf59: snf59delta (deletion, cell growth assay) PMID:37787768
- snr1: snr1delta (deletion, cell growth assay) PMID:37787768
- snx12: snx12delta (deletion, cell growth assay) PMID:37787768
- sod1: sod1delta (deletion, cell growth assay) PMID:37787768
- sod2: sod2delta (deletion, cell growth assay) PMID:37787768
- sol1: sol1delta (deletion, cell growth assay) PMID:37787768
- sor1: sor1delta (deletion, cell growth assay) PMID:37787768
- spa1: spa1delta (deletion, cell growth assay) PMID:37787768
- SPBC460.01c: SPBC460.01cdelta (deletion, cell growth assay) PMID:37787768
- spc2: spc2delta (deletion, cell growth assay) PMID:37787768
- spd1: spd1delta (deletion, cell growth assay) PMID:37787768
- spe1: spe1delta (deletion, cell growth assay) PMID:37787768
- spe2 (adenosylmethionine decarboxylase Spe2): spe2delta (deletion, cell growth assay) PMID:37787768
- spf31: spf31delta (deletion, cell growth assay) PMID:37787768
- spg4: spg4delta (deletion, cell growth assay) PMID:37787768
- spn3: spn3delta (deletion, cell growth assay) PMID:37787768
- spn4: spn4delta (deletion, cell growth assay) PMID:37787768
- spn5: spn5delta (deletion, cell growth assay) PMID:37787768
- spn6: spn6delta (deletion, cell growth assay) PMID:37787768
- spo12: spo12delta (deletion, cell growth assay) PMID:37787768
- spo20: spo20delta (deletion, cell growth assay) PMID:37787768
- spo3: spo3delta (deletion, cell growth assay) PMID:37787768
- spo4 (serine/threonine protein kinase (DDK family) Spo4): spo4delta (deletion, cell growth assay) PMID:37787768
- spo6: spo6delta (deletion, cell growth assay) PMID:37787768
- spo7: spo7delta (deletion, cell growth assay) PMID:37787768
- spo9: spo9delta (deletion, cell growth assay) PMID:37787768
- SPOM_SPAC1002.20: SPAC1002.20delta (deletion, cell growth assay) PMID:37787768
- SPOM_SPAC1039.03: SPAC1039.03delta (deletion, cell growth assay) PMID:37787768
- SPOM_SPAC1039.04: SPAC1039.04delta (deletion, cell growth assay) PMID:37787768
- SPOM_SPAC1039.06: SPAC1039.06delta (deletion, cell growth assay) PMID:37787768
- SPOM_SPAC1039.07C: SPAC1039.07cdelta (deletion, cell growth assay) PMID:37787768
- SPOM_SPAC1071.09C: djc9delta (deletion, cell growth assay) PMID:34984977; djc9delta (deletion, cell growth assay) PMID:37787768
- SPOM_SPAC10F6.14C: SPAC10F6.14cdelta (deletion, cell growth assay) PMID:37787768
- SPOM_SPAC10F6.15: SPAC10F6.15delta (deletion, cell growth assay) PMID:37787768
- SPOM_SPAC10F6.17C: ptc5delta (deletion, cell growth assay) PMID:37787768
- SPOM_SPAC110.06: SPAC110.06delta (deletion, cell growth assay) PMID:37787768
- SPOM_SPAC11D3.01C: SPAC11D3.01cdelta (deletion, cell growth assay) PMID:37787768
- SPOM_SPAC11D3.02C: SPAC11D3.02cdelta (deletion, cell growth assay) PMID:37787768
- SPOM_SPAC11D3.04C: SPAC11D3.04cdelta (deletion, cell growth assay) PMID:37787768
- SPOM_SPAC11D3.09: agm1delta (deletion, cell growth assay) PMID:37787768
- SPOM_SPAC11D3.11C (Zn(II)2Cys6 transcription factor domain-containing protein): SPAC11D3.11cdelta (deletion, cell growth assay) PMID:37787768
- SPOM_SPAC11D3.14C: oxp2delta (deletion, cell growth assay) PMID:37787768
- SPOM_SPAC11D3.15 (ATP-hydrolizing 5-oxoprolinase): oxp1delta (deletion, cell growth assay) PMID:37787768
- SPOM_SPAC11D3.16C: SPAC11D3.16cdelta (deletion, cell growth assay) PMID:37787768
- SPOM_SPAC11H11.03C: SPAC11H11.03cdelta (deletion, cell growth assay) PMID:37787768
- SPOM_SPAC12B10.01C: hul6delta (deletion, cell growth assay) PMID:37787768
- SPOM_SPAC1399.01C: SPAC1399.01cdelta (deletion, cell growth assay) PMID:37787768
- SPOM_SPAC1399.02 (transporter): SPAC1399.02delta (deletion, cell growth assay) PMID:37787768
- SPOM_SPAC13C5.04: SPAC13C5.04delta (deletion, cell growth assay) PMID:37787768
- SPOM_SPAC13C5.05C: SPAC13C5.05cdelta (deletion, cell growth assay) PMID:37787768
- SPOM_SPAC13G7.09C (uncharacterized protein): SPAC13G7.09cdelta (deletion, cell growth assay) PMID:37787768
- SPOM_SPAC144.01 (uncharacterized protein): SPAC144.01delta (deletion, cell growth assay) PMID:37787768
- SPOM_SPAC14C4.04: SPAC14C4.04delta (deletion, cell growth assay) PMID:37787768
- SPOM_SPAC14C4.10C: SPAC14C4.10cdelta (deletion, cell growth assay) PMID:37787768
- SPOM_SPAC1565.03: SPAC1565.03delta (deletion, cell growth assay) PMID:37787768
- SPOM_SPAC1687.07: SPAC1687.07delta (deletion, cell growth assay) PMID:37787768
- SPOM_SPAC1687.08: SPAC1687.08delta (deletion, cell growth assay) PMID:37787768
- SPOM_SPAC1687.14C: SPAC1687.14cdelta (deletion, cell growth assay) PMID:37787768
- SPOM_SPAC1687.17C: SPAC1687.17cdelta (deletion, cell growth assay) PMID:37787768
- SPOM_SPAC1687.21: SPAC1687.21delta (deletion, cell growth assay) PMID:37787768
- SPOM_SPAC1687.23C: SPAC1687.23cdelta (deletion, cell growth assay) PMID:37787768
- SPOM_SPAC16C9.01C: SPAC16C9.01cdelta (deletion, cell growth assay) PMID:37787768
- SPOM_SPAC16E8.17C: sca1delta (deletion, cell growth assay) PMID:37787768
- SPOM_SPAC1705.02: SPAC1705.02delta (deletion, cell growth assay) PMID:37787768
- SPOM_SPAC1782.02C (uncharacterized protein): SPAC1782.02cdelta (deletion, cell growth assay) PMID:37787768
- SPOM_SPAC1786.04 (uncharacterized protein): SPAC1786.04delta (deletion, cell growth assay) PMID:37787768
- SPOM_SPAC17A2.10C: SPAC17A2.10cdelta (deletion, cell growth assay) PMID:37787768
- SPOM_SPAC17A2.11: SPAC17A2.11delta (deletion, cell growth assay) PMID:37787768
- SPOM_SPAC17A5.19: SPAC17A5.19delta (deletion, cell growth assay) PMID:37787768
- SPOM_SPAC17C9.11C (zf-C2H2 type zinc finger protein/UBA domain protein): SPAC17C9.11cdelta (deletion, cell growth assay) PMID:37787768
- SPOM_SPAC17G6.03: efn3delta (deletion, cell growth assay) PMID:37787768
- SPOM_SPAC1805.10: ccz1delta (deletion, cell growth assay) PMID:37787768
- SPOM_SPAC1805.14: SPAC1805.14delta (deletion, cell growth assay) PMID:37787768
- SPOM_SPAC1805.16C: SPAC1805.16cdelta (deletion, cell growth assay) PMID:37787768
- SPOM_SPAC1834.13: SPAC1834.13delta (deletion, cell growth assay) PMID:37787768
- SPOM_SPAC186.03: SPAC186.03delta (deletion, cell growth assay) PMID:37787768
- SPOM_SPAC186.06: SPAC186.06delta (deletion, cell growth assay) PMID:37787768
- SPOM_SPAC18B11.03C (N-acetyltransferase): SPAC18B11.03cdelta (deletion, cell growth assay) PMID:37787768
- SPOM_SPAC18B11.09C: SPAC18B11.09cdelta (deletion, cell growth assay) PMID:37787768
- SPOM_SPAC18B11.11: SPAC18B11.11delta (deletion, cell growth assay) PMID:37787768
- SPOM_SPAC18G6.13 (uncharacterized protein): eas1delta (deletion, cell growth assay) PMID:37787768
- SPOM_SPAC19B12.07C: SPAC19B12.07cdelta (deletion, cell growth assay) PMID:37787768
- SPOM_SPAC19G12.09: SPAC19G12.09delta (deletion, cell growth assay) PMID:37787768
- SPOM_SPAC1B1.02C: SPAC1B1.02cdelta (deletion, cell growth assay) PMID:37787768
- SPOM_SPAC1B3.01C: SPAC1B3.01cdelta (deletion, cell growth assay) PMID:37787768
- SPOM_SPAC1B3.02C: SPAC1B3.02cdelta (deletion, cell growth assay) PMID:37787768
- SPOM_SPAC1B3.08: SPAC1B3.08delta (deletion, cell growth assay) PMID:37787768
- SPOM_SPAC1F12.04C: SPAC1F12.04cdelta (deletion, cell growth assay) PMID:37787768
- SPOM_SPAC1F12.06C: SPAC1F12.06cdelta (deletion, cell growth assay) PMID:37787768
- SPOM_SPAC1F5.03C (FAD-dependent oxidoreductase): SPAC1F5.03cdelta (deletion, cell growth assay) PMID:37787768
- SPOM_SPAC1F7.11C: SPAC1F7.11cdelta (deletion, cell growth assay) PMID:37787768
- SPOM_SPAC20G4.09: SPAC20G4.09delta (deletion, cell growth assay) PMID:37787768
- SPOM_SPAC20G8.02: SPAC20G8.02delta (deletion, cell growth assay) PMID:37787768
- SPOM_SPAC212.01C: SPAC212.01cdelta (deletion, cell growth assay) PMID:37787768
- SPOM_SPAC212.02: SPAC212.02delta (deletion, cell growth assay) PMID:37787768
- SPOM_SPAC212.04C: SPAC212.04cdelta (deletion, cell growth assay) PMID:37787768
- SPOM_SPAC222.17 (uncharacterized protein): SPAC222.17delta (deletion, cell growth assay) PMID:37787768
- SPOM_SPAC227.17C: rea1delta (deletion, cell viability assay) PMID:34984977; rea1delta (deletion, cell growth assay) PMID:37787768
- SPOM_SPAC22F8.03C: SPAC22F8.03cdelta (deletion, cell growth assay) PMID:37787768
- SPOM_SPAC22G7.03: SPAC22G7.03delta (deletion, cell growth assay) PMID:37787768
- SPOM_SPAC22H10.08: SPAC22H10.08delta (deletion, cell growth assay) PMID:37787768
- SPOM_SPAC23A1.14C: SPAC23A1.14cdelta (deletion, cell growth assay) PMID:37787768
- SPOM_SPAC23C11.07: SPAC23C11.07delta (deletion, cell growth assay) PMID:37787768
- SPOM_SPAC23C4.04C: SPAC23C4.04cdelta (deletion, cell growth assay) PMID:37787768
- SPOM_SPAC23C4.09C: SPAC23C4.09cdelta (deletion, cell growth assay) PMID:37787768
- SPOM_SPAC23D3.03C: SPAC23D3.03cdelta (deletion, cell growth assay) PMID:37787768
- SPOM_SPAC23G3.05C (RGS domain-containing family protein): rax1delta (deletion, cell growth assay) PMID:37787768
- SPOM_SPAC23H3.04: SPAC23H3.04delta (deletion, cell growth assay) PMID:37787768
- SPOM_SPAC23H3.11C: max1delta (deletion, cell growth assay) PMID:37787768
- SPOM_SPAC23H4.21: SPAC23H4.21delta (deletion, cell growth assay) PMID:37787768
- SPOM_SPAC24B11.07C (oxidoreductase): SPAC24B11.07cdelta (deletion, cell growth assay) PMID:37787768
- SPOM_SPAC24H6.08: SPAC24H6.08delta (deletion, cell growth assay) PMID:37787768
- SPOM_SPAC25B8.08: SPAC25B8.08delta (deletion, cell growth assay) PMID:37787768
- SPOM_SPAC25B8.10: SPAC25B8.10delta (deletion, cell growth assay) PMID:37787768
- SPOM_SPAC25G10.01: SPAC25G10.01delta (deletion, cell growth assay) PMID:37787768
- SPOM_SPAC26F1.08C: SPAC26F1.08cdelta (deletion, cell growth assay) PMID:37787768
- SPOM_SPAC26H5.09C: SPAC26H5.09cdelta (deletion, cell growth assay) PMID:37787768
- SPOM_SPAC27D7.11C: SPAC27D7.11cdelta (deletion, cell growth assay) PMID:37787768
- SPOM_SPAC27E2.01: SPAC27E2.01delta (deletion, cell growth assay) PMID:37787768
- SPOM_SPAC27E2.03C: ola1delta (deletion, cell viability assay) PMID:34984977; ola1delta (deletion, cell growth assay) PMID:37787768
- SPOM_SPAC27E2.11C: SPAC27E2.11cdelta (deletion, cell growth assay) PMID:37787768
- SPOM_SPAC27F1.05C: SPAC27F1.05cdelta (deletion, cell growth assay) PMID:37787768
- SPOM_SPAC27F1.10 (uncharacterized protein): SPAC27F1.10delta (deletion, cell growth assay) PMID:37787768
- SPOM_SPAC29A4.02C: SPAC29A4.02cdelta (deletion, cell growth assay) PMID:37787768
- SPOM_SPAC29E6.07: SPAC29E6.07delta (deletion, cell growth assay) PMID:37787768
- SPOM_SPAC29E6.09: SPAC29E6.09delta (deletion, cell growth assay) PMID:37787768
- SPOM_SPAC2C4.08: SPAC2C4.08delta (deletion, cell growth assay) PMID:37787768
- SPOM_SPAC2E1P3.01: SPAC2E1P3.01delta (deletion, cell growth assay) PMID:37787768
- SPOM_SPAC2F3.05C: SPAC2F3.05cdelta (deletion, cell growth assay) PMID:37787768
- SPOM_SPAC2F3.07C: SPAC2F3.07cdelta (deletion, cell growth assay) PMID:37787768
- SPOM_SPAC2F3.18C (ribonuclease kappa-like protein): SPAC2F3.18cdelta (deletion, cell viability assay) PMID:34984977
- SPOM_SPAC2G11.09: SPAC2G11.09delta (deletion, cell growth assay) PMID:37787768
- SPOM_SPAC2H10.01: SPAC2H10.01delta (deletion, cell growth assay) PMID:37787768
- SPOM_SPAC30C2.08: SPAC30C2.08delta (deletion, cell growth assay) PMID:37787768
- SPOM_SPAC31G5.21: SPAC31G5.21delta (deletion, cell growth assay) PMID:37787768
- SPOM_SPAC323.04: SPAC323.04delta (deletion, cell growth assay) PMID:37787768
- SPOM_SPAC32A11.02C: SPAC32A11.02cdelta (deletion, cell growth assay) PMID:37787768
- SPOM_SPAC343.20 (uncharacterized protein): SPAC343.20delta (deletion, cell growth assay) PMID:37787768
- SPOM_SPAC3C7.04: SPAC3C7.04delta (deletion, cell growth assay) PMID:37787768
- SPOM_SPAC3G6.05: mpv17delta (deletion, cell growth assay) PMID:37787768
- SPOM_SPAC3H1.06C (transporter): SPAC3H1.06cdelta (deletion, cell growth assay) PMID:37787768
- SPOM_SPAC3H8.04: SPAC3H8.04delta (deletion, cell growth assay) PMID:37787768
- SPOM_SPAC4A8.02C: SPAC4A8.02cdelta (deletion, cell growth assay) PMID:37787768
- SPOM_SPAC4A8.14: SPAC4A8.14delta (deletion, cell growth assay) PMID:37787768
- SPOM_SPAC4C5.03: SPAC4C5.03delta (deletion, cell growth assay) PMID:37787768
- SPOM_SPAC4G9.19: SPAC4G9.19delta (deletion, cell growth assay) PMID:37787768
- SPOM_SPAC4H3.16: SPAC4H3.16delta (deletion, cell growth assay) PMID:37787768
- SPOM_SPAC513.02: SPAC513.02delta (deletion, cell growth assay) PMID:37787768
- SPOM_SPAC513.07: SPAC513.07delta (deletion, cell growth assay) PMID:37787768
- SPOM_SPAC521.03: SPAC521.03delta (deletion, cell growth assay) PMID:37787768
- SPOM_SPAC56E4.03: SPAC56E4.03delta (deletion, cell growth assay) PMID:37787768
- SPOM_SPAC56F8.12: SPAC56F8.12delta (deletion, cell growth assay) PMID:37787768
- SPOM_SPAC57A10.07: SPAC57A10.07delta (deletion, cell growth assay) PMID:37787768
- SPOM_SPAC57A7.05: SPAC57A7.05delta (deletion, cell growth assay) PMID:37787768
- SPOM_SPAC57A7.07C: mht1delta (deletion, cell growth assay) PMID:37787768
- SPOM_SPAC57A7.15C: pex22delta (deletion, cell growth assay) PMID:37787768
- SPOM_SPAC5D6.04: SPAC5D6.04delta (deletion, cell growth assay) PMID:37787768
- SPOM_SPAC5H10.05C: SPAC5H10.05cdelta (deletion, cell growth assay) PMID:37787768
- SPOM_SPAC5H10.10 (NADPH dehydrogenase): SPAC5H10.10delta (deletion, cell growth assay) PMID:37787768
- SPOM_SPAC607.02C (uncharacterized protein): SPAC607.02cdelta (deletion, cell growth assay) PMID:37787768
- SPOM_SPAC607.06C: SPAC607.06cdelta (deletion, cell growth assay) PMID:37787768
- SPOM_SPAC630.04C: SPAC630.04cdelta (deletion, cell growth assay) PMID:37787768
- SPOM_SPAC630.06C: sni445delta (deletion, cell growth assay) PMID:37787768
- SPOM_SPAC630.07C: SPAC630.07cdelta (deletion, cell growth assay) PMID:37787768
- SPOM_SPAC652.01: SPAC652.01delta (deletion, cell growth assay) PMID:37787768
- SPOM_SPAC683.02C (zf-CCHC type zinc finger protein): SPAC683.02cdelta (deletion, cell growth assay) PMID:37787768
- SPOM_SPAC688.03C: SPAC688.03cdelta (deletion, cell growth assay) PMID:37787768
- SPOM_SPAC688.12C: SPAC688.12cdelta (deletion, cell growth assay) PMID:37787768
- SPOM_SPAC694.02: SPAC694.02delta (deletion, cell growth assay) PMID:37787768
- SPOM_SPAC6C3.03C: SPAC6C3.03cdelta (deletion, cell growth assay) PMID:37787768
- SPOM_SPAC6F6.04C: SPAC6F6.04cdelta (deletion, cell growth assay) PMID:37787768
- SPOM_SPAC6F6.13C: SPAC6F6.13cdelta (deletion, cell growth assay) PMID:37787768
- SPOM_SPAC6G10.10C: SPAC6G10.10cdelta (deletion, cell growth assay) PMID:37787768
- SPOM_SPAC6G9.01C (uncharacterized protein): SPAC6G9.01cdelta (deletion, cell growth assay) PMID:37787768
- SPOM_SPAC7D4.13C: SPAC7D4.13cdelta (deletion, cell growth assay) PMID:37787768
- SPOM_SPAC824.03C: SPAC824.03cdelta (deletion, cell growth assay) PMID:37787768
- SPOM_SPAC824.09C: age1delta (deletion, cell growth assay) PMID:37787768
- SPOM_SPAC869.01 (amidase): SPAC869.01delta (deletion, cell growth assay) PMID:37787768
- SPOM_SPAC869.04: SPAC869.04delta (deletion, cell growth assay) PMID:37787768
- SPOM_SPAC869.09: SPAC869.09delta (deletion, cell growth assay) PMID:37787768
- SPOM_SPAC8F11.08C: SPAC8F11.08cdelta (deletion, cell growth assay) PMID:37787768
- SPOM_SPAC9.02C: SPAC9.02cdelta (deletion, cell growth assay) PMID:37787768
- SPOM_SPAC9.06C: mta3delta (deletion, cell growth assay) PMID:37787768
- SPOM_SPAC9.07C: SPAC9.07cdelta (deletion, cell growth assay) PMID:37787768
- SPOM_SPAC922.03: SPAC922.03delta (deletion, cell growth assay) PMID:37787768
- SPOM_SPAC922.05C: SPAC922.05cdelta (deletion, cell growth assay) PMID:37787768
- SPOM_SPAC926.02: SPAC926.02delta (deletion, cell growth assay) PMID:37787768
- SPOM_SPAC977.05C: SPAC977.05cdelta (deletion, cell growth assay) PMID:37787768
- SPOM_SPAC9G1.08C (phospholipase): phi1delta (deletion, cell growth assay) PMID:37787768
- SPOM_SPACUNK4.15: SPACUNK4.15delta (deletion, cell growth assay) PMID:37787768
- SPOM_SPACUNK4.20: SPACUNK4.20delta (deletion, cell growth assay) PMID:37787768
- SPOM_SPAP27G11.12: hid3delta (deletion, cell growth assay) PMID:37787768
- SPOM_SPAP27G11.16: SPAP27G11.16delta (deletion, cell growth assay) PMID:37787768
- SPOM_SPAP32A8.02: SPAP32A8.02delta (deletion, cell growth assay) PMID:37787768
- SPOM_SPAP8A3.07C: aro3delta (deletion, cell growth assay) PMID:37787768
- SPOM_SPAPB1A10.05: SPAPB1A10.05delta (deletion, cell growth assay) PMID:37787768
- SPOM_SPAPB1A10.07C: SPAPB1A10.07cdelta (deletion, cell growth assay) PMID:37787768
- SPOM_SPAPB1A10.08: SPAPB1A10.08delta (deletion, cell growth assay) PMID:37787768
- SPOM_SPAPB1A10.13: SPAPB1A10.13delta (deletion, cell growth assay) PMID:37787768
- SPOM_SPAPB1A11.02: SPAPB1A11.02delta (deletion, cell growth assay) PMID:37787768
- SPOM_SPAPB24D3.03: agm2delta (deletion, cell growth assay) PMID:37787768
- SPOM_SPAPB24D3.08C: SPAPB24D3.08cdelta (deletion, cell growth assay) PMID:37787768
- SPOM_SPAPB2B4.06: SPAPB2B4.06delta (deletion, cell growth assay) PMID:37787768
- SPOM_SPAPB8E5.08: SPAPB8E5.08delta (deletion, cell growth assay) PMID:37787768
- SPOM_SPAPJ695.01C: SPAPJ695.01cdelta (deletion, cell growth assay) PMID:37787768
- SPOM_SPAPJ695.02 (uncharacterized protein): SPAPJ695.02delta (deletion, cell growth assay) PMID:37787768
- SPOM_SPBC106.03: SPBC106.03delta (deletion, cell growth assay) PMID:37787768
- SPOM_SPBC115.03: SPBC115.03delta (deletion, cell growth assay) PMID:37787768
- SPOM_SPBC119.16C: den11delta (deletion, cell growth assay) PMID:37787768
- SPOM_SPBC11C11.06C (uncharacterized protein): mom14delta (deletion, cell growth assay) PMID:37787768
- SPOM_SPBC1271.03C: SPBC1271.03cdelta (deletion, cell growth assay) PMID:37787768
- SPOM_SPBC1271.07C: SPBC1271.07cdelta (deletion, cell growth assay) PMID:37787768
- SPOM_SPBC1271.10C: SPBC1271.10cdelta (deletion, cell growth assay) PMID:37787768
- SPOM_SPBC12C2.04 (NAD-binding dehydrogenase family protein): SPBC12C2.04delta (deletion, cell growth assay) PMID:37787768
- SPOM_SPBC1348.07: SPBC1348.07delta (deletion, cell growth assay) PMID:37787768
- SPOM_SPBC146.02: SPBC146.02delta (deletion, cell growth assay) PMID:37787768
- SPOM_SPBC14C8.15 (triglyceride lipase-cholesterol esterase): SPBC14C8.15delta (deletion, cell growth assay) PMID:37787768
- SPOM_SPBC14F5.10C: SPBC14F5.10cdelta (deletion, cell viability assay) PMID:34984977
- SPOM_SPBC15D4.13C: SPBC15D4.13cdelta (deletion, cell growth assay) PMID:37787768
- SPOM_SPBC1604.03C: SPBC1604.03cdelta (deletion, cell growth assay) PMID:37787768
- SPOM_SPBC1604.04: SPBC1604.04delta (deletion, cell growth assay) PMID:37787768
- SPOM_SPBC1604.12: SPBC1604.12delta (deletion, cell growth assay) PMID:37787768
- SPOM_SPBC1604.16C: SPBC1604.16cdelta (deletion, cell growth assay) PMID:37787768
- SPOM_SPBC1685.17: SPBC1685.17delta (deletion, cell growth assay) PMID:37787768
- SPOM_SPBC16E9.15: SPBC16E9.15delta (deletion, cell growth assay) PMID:37787768
- SPOM_SPBC16G5.06: SPBC16G5.06delta (deletion, cell growth assay) PMID:37787768
- SPOM_SPBC16G5.07C: sto1delta (deletion, cell growth assay) PMID:37787768
- SPOM_SPBC16G5.19: SPBC16G5.19delta (deletion, cell growth assay) PMID:37787768
- SPOM_SPBC16H5.12C (uncharacterized protein): SPBC16H5.12cdelta (deletion, cell growth assay) PMID:37787768
- SPOM_SPBC16H5.14C: SPBC16H5.14cdelta (deletion, cell growth assay) PMID:37787768
- SPOM_SPBC1703.13C: mir1delta (deletion, cell growth assay) PMID:37787768
- SPOM_SPBC1709.16C: SPBC1709.16cdelta (deletion, cell growth assay) PMID:37787768
- SPOM_SPBC1711.09C (SNARE-associated protein): SPBC1711.09cdelta (deletion, cell growth assay) PMID:37787768
- SPOM_SPBC1773.03C: SPBC1773.03cdelta (deletion, cell growth assay) PMID:37787768
- SPOM_SPBC1773.12: SPBC1773.12delta (deletion, cell growth assay) PMID:37787768
- SPOM_SPBC1773.16C: SPBC1773.16cdelta (deletion, cell growth assay) PMID:37787768
- SPOM_SPBC1778.03C: SPBC1778.03cdelta (deletion, cell growth assay) PMID:37787768
- SPOM_SPBC1778.07: SPBC1778.07delta (deletion, cell growth assay) PMID:37787768
- SPOM_SPBC1778.09: SPBC1778.09delta (deletion, cell growth assay) PMID:37787768
- SPOM_SPBC17A3.05C: SPBC17A3.05cdelta (deletion, cell growth assay) PMID:37787768
- SPOM_SPBC18A7.02C: SPBC18A7.02cdelta (deletion, cell growth assay) PMID:37787768
- SPOM_SPBC18E5.10: SPBC18E5.10delta (deletion, cell viability assay) PMID:34984977; SPBC18E5.10delta (deletion, cell growth assay) PMID:37787768
- SPOM_SPBC18E5.14C: SPBC18E5.14cdelta (deletion, cell growth assay) PMID:37787768
- SPOM_SPBC18H10.05 (WD repeat-containing protein): SPBC18H10.05delta (deletion, cell growth assay) PMID:37787768
- SPOM_SPBC18H10.18C: SPBC18H10.18cdelta (deletion, cell growth assay) PMID:37787768
- SPOM_SPBC1921.04C: SPBC1921.04cdelta (deletion, cell growth assay) PMID:37787768
- SPOM_SPBC19C2.10: SPBC19C2.10delta (deletion, cell growth assay) PMID:37787768
- SPOM_SPBC19G7.18C: mrx17delta (deletion, cell growth assay) PMID:37787768
- SPOM_SPBC20F10.02C: SPBC20F10.02cdelta (deletion, cell growth assay) PMID:37787768
- SPOM_SPBC20F10.03: SPBC20F10.03delta (deletion, cell growth assay) PMID:37787768
- SPOM_SPBC215.01: gyp4delta (deletion, cell growth assay) PMID:37787768
- SPOM_SPBC215.06C: SPBC215.06cdelta (deletion, cell growth assay) PMID:37787768
- SPOM_SPBC216.03: SPBC216.03delta (deletion, cell growth assay) PMID:37787768
- SPOM_SPBC21B10.09: SPBC21B10.09delta (deletion, cell growth assay) PMID:37787768
- SPOM_SPBC21B10.15: SPBC21B10.15delta (deletion, cell growth assay) PMID:37787768
- SPOM_SPBC21C3.06: SPBC21C3.06delta (deletion, cell growth assay) PMID:37787768
- SPOM_SPBC21C3.14C: SPBC21C3.14cdelta (deletion, cell growth assay) PMID:37787768
- SPOM_SPBC21D10.08C: SPBC21D10.08cdelta (deletion, cell growth assay) PMID:37787768
- SPOM_SPBC21H7.03C: SPBC21H7.03cdelta (deletion, cell growth assay) PMID:37787768
- SPOM_SPBC23G7.13C: SPBC23G7.13cdelta (deletion, cell growth assay) PMID:37787768
- SPOM_SPBC23G7.14 (uncharacterized protein): SPBC23G7.14delta (deletion, cell growth assay) PMID:37787768
- SPOM_SPBC25B2.08 (uncharacterized protein): SPBC25B2.08delta (deletion, cell growth assay) PMID:37787768
- SPOM_SPBC25B2.10: cru1delta (deletion, cell growth assay) PMID:37787768
- SPOM_SPBC28F2.05C: SPBC28F2.05cdelta (deletion, cell growth assay) PMID:37787768
- SPOM_SPBC2A9.02: SPBC2A9.02delta (deletion, cell growth assay) PMID:37787768
- SPOM_SPBC2A9.13: SPBC2A9.13delta (deletion, cell growth assay) PMID:37787768
- SPOM_SPBC2A9.14 (uncharacterized protein): SPBC2A9.14delta (deletion, cell growth assay) PMID:37787768
- SPOM_SPBC30D10.05C: nre1delta (deletion, cell growth assay) PMID:37787768
- SPOM_SPBC30D10.14: SPBC30D10.14delta (deletion, cell growth assay) PMID:37787768
- SPOM_SPBC32F12.07C: SPBC32F12.07cdelta (deletion, cell growth assay) PMID:37787768
- SPOM_SPBC32F12.12C: SPBC32F12.12cdelta (deletion, cell growth assay) PMID:37787768
- SPOM_SPBC32H8.01C: vfa1delta (deletion, cell growth assay) PMID:37787768
- SPOM_SPBC32H8.15: SPBC32H8.15delta (deletion, cell growth assay) PMID:37787768
- SPOM_SPBC354.04: SPBC354.04delta (deletion, cell growth assay) PMID:37787768
- SPOM_SPBC36.01C: SPBC36.01cdelta (deletion, cell growth assay) PMID:37787768
- SPOM_SPBC36.02C: SPBC36.02cdelta (deletion, cell growth assay) PMID:37787768
- SPOM_SPBC3E7.07C: SPBC3E7.07cdelta (deletion, cell growth assay) PMID:37787768
- SPOM_SPBC3F6.01C: hpp5delta (deletion, cell growth assay) PMID:37787768
- SPOM_SPBC3H7.05C: acn1delta (deletion, cell growth assay) PMID:37787768
- SPOM_SPBC4.02C: SPBC4.02cdelta (deletion, cell growth assay) PMID:37787768
- SPOM_SPBC428.12C: SPBC428.12cdelta (deletion, cell growth assay) PMID:37787768
- SPOM_SPBC4B4.12C: SPBC4B4.12cdelta (deletion, cell growth assay) PMID:37787768

Phenotype: resistance to egtazic acid
An increased chemical resistance phenotype observed in the vegetative growth phase of the life cycle in which cells grow in the presence of a higher concentration of egtazic acid than normal.
Identifier: FYPO:0009038
Synonyms: resistance to egtazic acid during vegetative growth; resistant to egtazic acid
Parent terms: is a increased resistance to chemical during vegetative growth
